Gene set: Kawasaki syndrome
Species: Homo sapiens
Database: Enrichr library Rare Diseases GeneRIF ARCHS4 Predictions
Set type: genes associated with a disease
Resource: https://www.ncbi.nlm.nih.gov/gene/about-generif

Genes (200):
ABTB1 ACSL1 ADA2 ADAM8 ADCY7 ADGRE2 ADGRE5 AKNA ALOX5 AMPD3 AOAH AP5B1 APBB1IP APOBR AQP9 ARAP1 ARHGAP25 ARHGAP27 ARHGAP30 ARHGAP45 ARRB2 BCL3 BCL6 C3AR1 C5AR1
CCR1 CCR5 CD14 CD300LB CD4 CD53 CD68 CDC42SE1 CEACAM3 CEBPB CFP CHST15 CLEC4E CLEC7A CORO1A CSF1R CSF2RB CTSS CTSZ CYBA CYBB CYTH1 CYTH4 DOK3 DPEP2
EFHD2 EHBP1L1 EHD1 ELF4 ELL EMILIN2 EVI2B FCGR3A FCGRT FGR FMNL1 FPR1 FPR2 GBP2 GLT1D1 GMIP GNAI2 GPR84 GPSM3 GRK2 GRN HCK HCLS1 HELZ2 HK3
HLA-A HLA-B HLA-C HLA-E HRH2 IFI30 IFNGR2 IL10RA IL17RA IL4R IL6R IRF1 ITGAM ITGAX KLF13 LAPTM5 LCP1 LCP2 LGALS9 LILRA6 LILRB1 LILRB2 LILRB3 LILRB4 LITAF
LRP10 LRRC25 LSP1 LYN MAN2B1 MGAT1 MPEG1 MX2 MYO1F MYO9B NADK NBEAL2 NCF1 NCF1B NCF1C NCF2 NCF4 NFAM1 NFKB2 NINJ1 NOD2 NPL OGFR OSCAR P2RY13
PARP10 PFKFB3 PIK3AP1 PIK3R5 PILRA PLBD1 PLCB2 PLEKHO1 PLEKHO2 PPM1M PPP1R18 PRKCD PSAP PTAFR PTPN6 PTPRJ RAPGEF1 RASSF5 RELB RHOG RIN3 RNF149 RNF19B RPS6KA1 SBNO2
SECTM1 SELPLG SH3BP1 SIGLEC1 SIGLEC14 SIGLEC5 SIGLEC9 SIPA1 SIRPA SIRPB1 SIRPB2 SLC11A1 SLC15A3 SLC43A2 SMAP2 SPI1 SQOR STAT6 STK40 STX11 STXBP2 SUN2 TAP1 TBXAS1 TCIRG1
TGFB1 THEMIS2 TLN1 TLR1 TLR2 TLR4 TLR8 TMEM127 TNFAIP2 TNFRSF10C TNFRSF14 TNFRSF1B TNIP1 TOM1 TRIM25 TYMP TYROBP UNC93B1 VASP VAV1 VSIR WAS WIPF1 ZC3H12A ZDHHC18
